Relations of Homo sapiens LSM12 in curated interaction databases, through Pathway Commons

LSM12 interacts with AAMDC (BioGRID) [PMID 24981860]; ACTA1 (IntAct) [PMID 26184334]; API5 (BioGRID) [PMID 27684187]; ARHGEF10L (BioGRID) [PMID 32203420]; ATF1 (BioGRID) [PMID 25192599]; ATXN2 (IntAct/BioGRID) [PMID 24981860, 26184334, 26344197, 29395067, 33961781]; ATXN2L (IntAct/BioGRID) [PMID 24981860, 26184334, 26344197, 29395067, 33961781, 35271311]; ATXN3 (BioGRID) [PMID 30455355]; AURKA (BioGRID) [PMID 32989298]; BICD2 (BioGRID) [PMID 28718761]; BMI1 (IntAct) [PMID 34316702]; BTF3 (BioGRID) [PMID 33644029]; BTRC (BioGRID) [PMID 36199071]; C1QBP (IntAct) [PMID 26184334]; CAND1 (IntAct/BioGRID) [PMID 21145461]; CAPRIN1 (BioGRID) [PMID 29395067]; CAPZB (BioGRID) [PMID 35271311]; CASC3 (BioGRID) [PMID 29395067, 33961781]; CCNF (BioGRID) [PMID 36114006]; CELF1 (BioGRID) [PMID 29395067]; CEP135 (IntAct) [PMID 35709258]; CEP63 (IntAct) [PMID 35709258]; COPS5 (IntAct/BioGRID) [PMID 21145461]; CPEB4 (BioGRID) [PMID 29395067]; CRB1 (IntAct) [PMID 26184334].
LSM12 interacts with CSDE1 (BioGRID) [PMID 29395067]; CTNNB1 (BioGRID) [PMID 27684187]; CUL3 (IntAct/BioGRID) [PMID 21145461]; CUL4A (BioGRID) [PMID 30945288]; DAZL (BioGRID) [PMID 29395067]; DCP1A (BioGRID) [PMID 24981860]; DCP1B (IntAct/BioGRID) [PMID 24981860, 26184334]; DCUN1D1 (IntAct/BioGRID) [PMID 21145461]; DDX1 (BioGRID) [PMID 29395067]; DDX5 (IntAct) [PMID 26184334]; DDX6 (IntAct/BioGRID) [PMID 24778252, 24981860, 26184334, 29395067, 33961781, 35271311]; DHX9 (IntAct) [PMID 26184334]; DNM1 (BioGRID) [PMID 35831314]; DNMBP (IntAct/BioGRID) [PMID 32203420]; DSTYK (IntAct/BioGRID) [PMID 17353931]; DTX4 (BioGRID) [PMID 32937373]; E2F4 (BioGRID) [PMID 35253629]; EDC3 (IntAct/BioGRID) [PMID 24981860, 26184334]; EDC4 (IntAct/BioGRID) [PMID 24981860, 26184334]; EIF3G (BioGRID) [PMID 35271311]; EIF4A1 (BioGRID) [PMID 29395067]; EIF4ENIF1 (IntAct) [PMID 26184334]; ESR1 (IntAct/BioGRID) [PMID 31527615]; ESR2 (BioGRID) [PMID 29509190]; FAM120C (BioGRID) [PMID 29395067].
LSM12 interacts with FAM98A (BioGRID) [PMID 29395067]; FAS (BioGRID) [PMID 34917906]; FMR1 (IntAct/BioGRID) [PMID 29395067, 32525608]; FN1 (IntAct/BioGRID) [PMID 19738201]; FUBP3 (BioGRID) [PMID 29395067]; FUS (BioGRID) [PMID 25192599]; FXR1 (BioGRID) [PMID 29395067]; FXR2 (IntAct/BioGRID) [PMID 26184334, 29395067]; FZR1 (BioGRID) [PMID 33306668]; G3BP1 (IntAct/BioGRID) [PMID 26184334, 29395067]; G3BP2 (IntAct/BioGRID) [PMID 26184334, 29395067, 35271311]; GOLM1 (IntAct/HPRD) [PMID 16169070]; GSR (BioGRID) [PMID 26344197]; HIBCH (BioGRID) [PMID 26344197]; HMGCL (BioGRID) [PMID 26344197]; HNRNPA1 (IntAct) [PMID 26184334]; HNRNPA2B1 (IntAct) [PMID 26184334]; HNRNPH1 (IntAct) [PMID 26184334]; HNRNPH2 (IntAct) [PMID 26184334]; HPDL (BioGRID) [PMID 22939629]; HSP90AA1 (IntAct) [PMID 26184334]; HSPA8 (BioGRID) [PMID 27684187]; HTT (IntAct/BioGRID) [PMID 25959826]; HUWE1 (BioGRID) [PMID 25147182]; IFI16 (BioGRID) [PMID 25693804].
LSM12 interacts with IFITM3 (BioGRID) [PMID 34709727]; IGF2BP1 (BioGRID) [PMID 29395067]; IGF2BP2 (BioGRID) [PMID 29395067]; IKBKE (IntAct) [PMID 17353931]; IRF2 (IntAct/BioGRID) [PMID 30833792]; IVNS1ABP (IntAct) [PMID 26184334]; JUN (IntAct) [PMID 25609649]; KCTD21 (BioGRID) [PMID 33961781]; LARP7 (BioGRID) [PMID 26725010]; LCTL (IntAct) [PMID 26184334]; LRRK2 (IntAct) [PMID 31046837]; LSM14A (IntAct/BioGRID) [PMID 24981860, 26184334, 29395067]; LSM14B (IntAct) [PMID 26184334]; LSM2 (IntAct/BioGRID) [PMID 26184334, 32296183]; LSM3 (IntAct/BioGRID) [PMID 32296183]; MAP1B (IntAct) [PMID 26184334]; MAPT (IntAct) [PMID 26269332, 35063084]; MCRIP1 (IntAct/BioGRID) [PMID 26184334, 29395067, 33961781]; MCRIP2 (IntAct/BioGRID) [PMID 26184334, 29395067, 33961781]; MDC1 (BioGRID) [PMID 22990118]; MED4 (IntAct/BioGRID) [PMID 25281560]; MEX3B (BioGRID) [PMID 29395067]; MKRN2 (BioGRID) [PMID 29395067]; MOV10 (BioGRID) [PMID 29395067]; MYC (BioGRID) [PMID 35013218].
LSM12 interacts with MYH4 (IntAct) [PMID 26184334]; NBEAL2 (IntAct) [PMID 29187380]; NDC80 (IntAct/BioGRID) [PMID 24981860]; NF2 (BioGRID) [PMID 26549023]; NHERF2 (BioGRID) [PMID 26344197]; NID2 (BioGRID) [PMID 33961781]; NR2C2 (BioGRID) [PMID 30463901]; NTAQ1 (IntAct/BioGRID) [PMID 32296183]; NUFIP2 (IntAct/BioGRID) [PMID 24981860, 26184334, 28514442, 29395067, 33961781]; OCRL (IntAct/BioGRID) [PMID 32203420]; OTUD4 (BioGRID) [PMID 29395067]; P2RY6 (IntAct/BioGRID) [PMID 30833792]; PABPC1 (IntAct/BioGRID) [PMID 26184334, 29395067]; PABPC3 (IntAct) [PMID 26184334]; PABPC4 (IntAct/BioGRID) [PMID 24981860, 26184334, 29395067]; PALD1 (BioGRID) [PMID 29395067]; PATL1 (IntAct) [PMID 26184334]; PCBP1 (BioGRID) [PMID 26344197]; PCYT1A (BioGRID) [PMID 33961781]; PDHA1 (IntAct/BioGRID) [PMID 29128334]; PHB1 (BioGRID) [PMID 27025967]; PITRM1 (BioGRID) [PMID 35831314]; PLEKHA4 (BioGRID) [PMID 31091453]; PLOD1 (BioGRID) [PMID 35831314]; PMVK (BioGRID) [PMID 35831314].
LSM12 interacts with PPP2R2B (IntAct) [PMID 19156129]; PRKD2 (BioGRID) [PMID 30652415]; PRMT1 (BioGRID) [PMID 34728620]; PRRC2A (BioGRID) [PMID 29395067]; PSPC1 (BioGRID) [PMID 35271311]; PUM1 (BioGRID) [PMID 29395067]; PYHIN1 (BioGRID) [PMID 28077445]; R3HDM2 (BioGRID) [PMID 29395067]; RACK1 (BioGRID) [PMID 26344197]; RAF1 (BioGRID) [PMID 36244648]; RBM39 (BioGRID) [PMID 28302793]; RBM47 (BioGRID) [PMID 29395067]; RBMS1 (BioGRID) [PMID 29395067]; RCCD1 (BioGRID) [PMID 24981860]; RECQL4 (BioGRID) [PMID 29229926]; RPL12 (IntAct) [PMID 26184334]; RPL13A (IntAct) [PMID 26184334]; RPL14 (IntAct) [PMID 26184334]; RPL22 (IntAct) [PMID 26184334]; RPL24 (IntAct) [PMID 26184334]; RPL29 (IntAct) [PMID 26184334]; RPL7 (IntAct) [PMID 26184334]; RPLP0 (IntAct) [PMID 26184334]; RPS13 (IntAct) [PMID 26184334]; RPS16 (BioGRID) [PMID 35271311].
LSM12 interacts with RPS18 (IntAct) [PMID 26184334]; RPS20 (BioGRID) [PMID 34079125]; RPS3 (IntAct) [PMID 26184334]; RPS4X (IntAct) [PMID 26184334]; RPS8 (IntAct) [PMID 26184334]; RRP36 (BioGRID) [PMID 33961781]; RTCB (BioGRID) [PMID 29395067]; RTRAF (BioGRID) [PMID 29395067]; RYBP (IntAct) [PMID 34316702]; SAR1A (BioGRID) [PMID 35844135]; SAR1B (BioGRID) [PMID 35844135]; SFPQ (IntAct) [PMID 26184334]; SH3RF2 (BioGRID) [PMID 24130170]; SIRT6 (BioGRID) [PMID 34244565]; SMAP2 (BioGRID) [PMID 29395067]; SNRNP70 (BioGRID) [PMID 29802200]; SNRPD3 (IntAct) [PMID 26184334]; SOX2 (BioGRID) [PMID 34732716]; SP100 (IntAct/BioGRID) [PMID 24981860]; SPRTN (BioGRID) [PMID 33567341]; SRRM2 (IntAct) [PMID 26184334]; SRSF1 (IntAct) [PMID 26184334]; TARDBP (BioGRID) [PMID 20020773]; TDRD3 (BioGRID) [PMID 29395067]; TNFRSF10A (IntAct/BioGRID) [PMID 30833792].
LSM12 interacts with TOP3B (BioGRID) [PMID 29395067]; TRIM25 (BioGRID) [PMID 29117863]; TRIM28 (BioGRID) [PMID 29955894]; TRIM67 (BioGRID) [PMID 36215168]; UBAP2L (BioGRID) [PMID 29395067]; UBC (BioGRID) [PMID 16196087]; UNK (BioGRID) [PMID 29395067]; UPF1 (BioGRID) [PMID 29395067]; USP11 (BioGRID) [PMID 36490346]; UTP11 (BioGRID) [PMID 33961781]; VHL (IntAct) [PMID 17353931]; VIRMA (BioGRID) [PMID 29507755]; YBX1 (IntAct) [PMID 26184334]; YTHDF1 (BioGRID) [PMID 29395067]; YTHDF2 (BioGRID) [PMID 29395067]; YTHDF3 (BioGRID) [PMID 29395067]; YWHAE (IntAct) [PMID 26184334]; YWHAG (IntAct) [PMID 26184334]; ZC3H7A (BioGRID) [PMID 30995489]; ZC3HAV1 (BioGRID) [PMID 29395067]; ZFP36 (BioGRID) [PMID 29395067]; ZRANB1 (BioGRID) [PMID 35944360].